3'-flap-structured DNA binding
Gallus gallus, Gene Ontology annotations

Binding to a 3'-flap structure in DNA. A DNA flap structure is one in which a single-stranded 3'-end of DNA or RNA protrudes from a double-stranded DNA molecule.

Identifier: GO:0070337
Parent terms: is a flap-structured DNA binding
Aspect: molecular function
Evidence codes: IEA electronic annotation

Genes annotated directly (1):
- WRN (Werner syndrome RecQ like helicase): enables, IEA
